Gene list: slc18a3
Organism: Homo sapiens
Source: Harmonizome dataset GeneRIF Biological Term Annotations
Set type: biological term
Association: gene-biological term associations from literature-supported statements describing functions of genes
Measurement: association by literature curation
solute carrier family 18 (vesicular acetylcholine transporter), member 3. This gene is a member of the vesicular amine transporter family. The encoded transmembrane protein transports acetylcholine into secretory vesicles for release into the extracellular space. Acetylcholine transport utilizes a proton gradient established by a vacuolar ATPase. This gene is located within the first intron of the choline acetyltransferase gene. [provided by RefSeq, Jul 2008] (NCBI Entrez Gene Database, 6572)

Genes (4):
- ADAM29 (ADAM metallopeptidase domain 29)
- CHAT (choline O-acetyltransferase)
- FLRT2 (fibronectin leucine rich transmembrane protein 2)
- SLC18A3 (solute carrier family 18 member A3)
